Organism: Mus musculus (genes given as human orthologs)
Source: Harmonizome dataset ENCODE Transcription Factor Binding Site Profiles (part 2 of 3)
Set type: transcription factor binding site profile
Association: gene-transcription factor binding site profile associations by binding of transcription factor near transcription start site of gene in cell line
Measurement: transcription factor DNA-binding by ChIP-seq

Genes, continued:
RHBDD3, TINF2, PGBD1, GET1, VIPAS39, ACVR2B, P2RX3, CYC1, CD276, ZNF182, NXN, ZNF281, CDK13, FBXO7, CRLS1, PCDHGA12, FLNC, RPUSD2, REM1, CSRNP1, GPR162, PPIL1, FRMD6, PMM1, TRIM47,
AEN, ARTN, AHR, NFKBIA, GLIS2, ASNSD1, TVP23B, PALM, INTS7, ARHGAP9, DENND6A, DLL3, TMEM92, CXXC1, FASTKD5, NDUFV3, DLG3, ATPSCKMT, MAP4K3, SMCO1, B3GNT9, CCND3, FERRY3, IL17RD, TNFRSF1B,
INAVA, ARMC6, ZFP92, COQ2, PDE8B, ADRA2B, CYP21A2, KLHL42, YPEL1, CFAP298, MRPL4, SLC34A2, MNS1, DOLK, RILP, P2RY6, TNS3, ITGB4, FOXRED2, RND2, ALPL, C12orf56, SPOP, C11orf86, NCOR2,
CAMKK2, UQCRH, PHOSPHO2, MTNR1A, DEPDC1B, MIF4GD, PSMA1, HNRNPK, SNORD96A, PACSIN2, KGD4, FAM162A, AP1M2, RNASEL, POMP, TXNRD3, ZNF335, PPP1R9B, PARL, TUFM, LTAP1, EIF1AD, GTF2H4, EID2B, HTR2A,
FARS2, STIM1, COQ10A, ABHD16A, COA7, APOBR, TMEM80, EIF2A, ARMC7, FANCL, DNAJB1, ZHX1, TATDN2, SFN, SPTAN1, CEP192, PCDHA3, R3HCC1L, IL12B, GTPBP10, PCDHB10, GRB14, CEP57L1, CENPI, MIR130B,
RUVBL2, ESAM, GLTP, PUSL1, FZR1, SETD7, STOML1, SOS2, SDR39U1, FERMT3, SLC38A7, SFXN1, PIP4K2A, PPP3R1, MIR24-2, ESR1, SMPD1, SMIM1, WDR89, SLC66A2, KPNA3, SRSF5, SNORA17B, BST2, LPGAT1,
ATXN7L2, MMGT1, ALKBH5, ARPC5, TMEFF1, TMEM164, DHRS11, MRPS33, NDUFAF3, H1-2, RFPL4B, PINX1, DLG1, PDCD7, DUSP23, PCGF3, PRSS37, RBM12B, MAPKAPK5, TMCC1, DHX58, COMT, NUF2, TEP1, PSME1,
ISOC2, MISO1, DLX2, STAMBP, C6orf62, WIPI1, TIMM8B, TMEM208, ANKRD16, HAUS6, EML3, TRIM28, MRPL37, EDRF1, TUBGCP4, OCEL1, HSPE1, ZNF282, PRRG4, PSMD12, ATP6V1D, WWTR1, CD151, ATG12, MSRB2,
CACNG7, IL9R, CASC3, GOSR2, COMMD5, LHX1, PI4K2A, RAB8B, PRLR, MATCAP1, NDUFAF4, TRAPPC6A, NDRG3, CCN6, COA4, TMPRSS9, PRDM1, ELF3, CAMK2N1, GCSAM, RHOV, CCDC177, HES6, COXFA4L2, UIMC1,
CACYBP, PACS1, CD5, KRTAP10-7, CNP, RUNX2, PI4KB, CEP68, ROMO1, CBY1, DENND2D, NKIRAS2, AIP, HCN2, ZC3H14, PCED1B, ABHD8, TSPAN10, TRIB1, MYL6, RPL35, SERTAD1, DOCK9, SLC9A1, SCNM1,
FBXO4, MIR3960, NOC3L, ASS1, DERL1, EHD1, SLC25A23, SYT5, PLEK2, MIEF2, CKAP4, NOMO1, NEK4, CUEDC2, SYNGR1, TPST2, ZCCHC4, GGNBP1, MYO1H, TMEM116, ABT1, CCDC122, FOXA2, PLEKHA8, ITGAX,
TEX22, TCTN3, NBAS, JAG2, IRF7, FICD, ITPR2, ZNF251, SELENOT, SCAF8, MIR425, FAM221A, SDHD, NBR1, CCT2, KRT8, POGLUT1, BCDIN3D, GAREM2, NEK7, GPR107, HEXIM1, AP1G2, CCDC59, IMP3,
RBBP7, POLR2C, MLLT11, HYCC1, RCN2, LIMK1, FXYD3, TMED4, WWOX, PDZD4, ESCO1, RASL10A, TUBB2A, MANSC4, HPCA, H2AC11, SLC48A1, SLC16A6, GNG2, MAP7, CDC16, ADSS2, FBXL8, CHMP6, ABCC8,
RNF41, MAPK8, TNK2, ERO1B, USP2, LSG1, HPSE, NSMF, TNFSF18, WDR41, LBH, PPP1R18, IL10RB, ATG2B, NIFK, LSM4, PTMS, TMEM260, NRN1L, ZNF771, NXNL2, TIMM21, AIMP1, ERCC6, BNIP1,
HIVEP1, HSCB, AGRN, PMEPA1, SKIL, C14orf119, WFDC9, ZNF786, MIR182, SMARCD2, C11orf58, CUEDC1, ATG4D, C18ORF21, RAB13, TEX261, ADSL, CDR2, MACROD1, FPGS, MERTK, LARP1B, ZNF839, MIS18BP1, RUBCNL,
ATF3, HROB, MAGIX, CDH22, AP2B1, NRXN2, GLIPR2, SMPDL3A, APH1B, KCNQ3, BASP1, PRADC1, RNF122, ATP9A, SEC16A, CDADC1, BTBD16, CRLF3, SLC38A8, PPP3CC, RCAN3, CDK19, NUP58, GTF2A1L, PDGFRL,
TMEM184B, CTSS, BCL9, PLCB3, VWA3A, C6orf89, CCDC106, IRF2BP1, NPM3, PSMA7, C4orf51, ZGLP1, RPGR, TRIM66, ZEB1, SKIC2, ZNF25, NEURL1, H2AZ2, DESI2, SCMH1, MORC3, SAC3D1, CTNNA3, SAMD9L,
HAL, LMO4, M6PR, GAS2L1, MPC2, MCIDAS, DBNL, TRIM31, PRKN, ATG2A, THBS1, KIAA1328, SLC35F5, MISP, NFKB2, PASK, GPSM2, DDB2, MRPS17, MTFP1, MIR200C, CEMIP, RPL13, STOML2, XPR1,
RAB2B, SREK1IP1, SUMO3, ERP27, KCTD7, YBX3, NTRK1, SIRT1, BTBD6, CCDC117, MLH3, CCN4, ECRG4, HERC4, TAF8, TJP3, TELO2, CEBPB, TNFRSF18, DHPS, GIMAP5, DNER, ADCY3, TADA2B, SEMA3F,
MACIR, CHRNB4, TRIM69, LRFN4, LYRM9, EXOC3L4, SP2, CREB1, ABHD12, MTERF1, TREM1, SLC18A1, NEK5, GRIFIN, PTPRS, CHADL, CLHC1, KIFC1, NUB1, IFIT2, TAF5L, UPF1, CFAP299, ACBD3, NPEPPS,
HDLBP, MRPS23, REPIN1, PEX3, TBC1D7, CFAP276, NEURL2, SVIL, DNMT3B, CACNB2, MLKL, PURA, MYOCD, ANKRD13D, KHK, SPC24, USP26, TBC1D14, AKAP10, SCD5, SHISA8, TEX14, LEF1, DLST, CCDC71L,
UCK1, PM20D2, VCF1, MIR484, CDC26, IRS2, EIF5B, TAC4, GALR1, WDSUB1, IPCEF1, PVALB, CASKIN2, SLC16A10, SPATA2L, PPP2R5B, UNC119, RBBP5, DHCR24, MED27, GNPDA1, CCDC92, SMTNL2, TMPO, TSHZ1,
RP2, LIN37, PRKAG3, KLHL2, CHTOP, SEPTIN7, LIF, NOPCHAP1, COL6A5, CPTP, NSUN2, TNFRSF8, NCBP3, XRCC6, TMEM51, ELOVL7, ZCCHC13, BANF1, MAFG, RBIS, STARD5, SYMPK, DNAAF2, SEMA4C, KLF10,
TMEM270, FTSJ3, AIG1, LINS1, KPNA6, SLC4A1AP, DMC1, CMTM8, GINS1, ZFP90, KAT8, ADAMTSL4, HNRNPUL1, ARHGAP17, TSR1, GID4, SLC25A30, PLAC1, ARRB2, HIVEP2, CYTL1, ZNF821, THOC6, NFATC2, MPDU1,
SNORA44, LPCAT1, BRI3BP, B3GNT8, TMEM185B, RASIP1, RAB29, MTX3, ENC1, ASF1B, NR1I2, DHRS7, MLLT1, PLAGL2, KMT2E, INTS15, MAN2B2, CSNK1G1, FLRT1, ZC3H15, IPO9, PLA2G12A, PPP3CB, IFT70A, INTS11,
MYOG, BRIX1, CDC25A, ARF6, TMEM176A, ARL2, TFAP4, CGREF1, SNORD32A, ZNF566, ZNF253, SELENOI, SIL1, KLHL11, ATF5, LRATD2, PSMC3IP, SNORD89, MCAM, C11orf16, H3C6, SPATA2, PCSK1N, FCHSD1, KCNB1,
CRYBG3, ARL4D, ERCC4, STPG1, PHF11, NGFR, TEAD3, JMJD8, TMTC2, ATL1, LRRC24, POU5F2, SACK1E, MRPL40, CFAP52, MATR3, ATP2B1, ITGB7, DCP1B, ZPR1, MAP3K1, SWI5, UNK, RIPOR1, RNF150,
CTPS2, TRAF5, MFSD8, TMEM121B, MCOLN1, NECAP2, NUP153, CFAP90, RASSF5, PWWP2A, TBC1D24, ECHDC1, MMP17, SUCO, FETUB, NOC4L, SOX6, UBR5, RAD9A, ABCF1, COQ6, SAP18, NIPAL3, RFWD3, HEATR6,
MIR301B, TIMELESS, MIR3065, EXD1, COL12A1, IL27RA, TAFA3, GNPNAT1, CEACAM1, RTF2, SLX1B, PPP1R10, ELAVL1, NEK8, NUMA1, GFI1B, RAD51C, MIR17, LSR, CHAF1B, LRRN4CL, AP1S2, GOSR1, HTR6, SMARCA2,
DOCK8, ENDOD1, FREM2, GPX4, DNASE1L2, EPS15, SLC44A2, DDX54, CEP162, FMNL3, GDPD2, UBAP1L, DNAJC12, HAX1, MGAT5B, OXT, DNAJB5, TRIM14, TSG101, FNDC3A, ATP5MF, ITSN2, CARHSP1, XPO4, EHHADH,
CORIN, YTHDF2, HSPB9, SPNS1, ARHGAP39, MAP3K4, MIR149, ANAPC7, ATP5F1D, ESYT2, HMG20B, LAMTOR1, NMUR1, AP1M1, DTX4, NACAD, NANOG, MTX1, RMI1, SLC7A6, FBXL16, SLC39A1, RNPEPL1, EFHD2, ARL6IP5,
NME3, SNHG7, COL7A1, AFMID, OXCT1, DDX5, CD81, ERBB3, LPCAT3, CAD, ADAM5, DNAI3, ASPHD1, RRM2, CATSPERH, SCAPER, UCKL1, CEP76, TSPAN13, CHP1, KLHL7, GPR137C, SNORD35B, MIR2861, NCBP2,
RNF38, ZBTB33, MYO1D, GRPEL2, CALM2, PLEKHG1, CDC42EP4, ACBD4, PSTK, PRR13, PPP1R13L, ZC3H6, PAX5, MRPL45, SDF2L1, ZBTB12, MEN1, ELN, ASPH, RPS4X, LRP2, SLC10A4, UST, ESPN, ITM2B,
FAM171A1, TMEM267, DYNC2LI1, RYR1, LMTK2, ANKAR, TMC6, RAB27A, SERPINB1, ZNF219, PRPSAP2, CFAP54, TIMM8A, PTGDR2, HOOK2, CDC123, BCL2L13, GMFG, TNFRSF10B, C1RL, PAIP2B, HDAC10, ZNF664, EXOC7, TRIM35,
VMA22, CEP170B, AP4E1, MIR5100, HTRA3, HIF1AN, RTN4, UFL1, PELP1, SFPQ, ADRA1B, POLD2, CDH23, DENND6B, KCTD18, CFAP58, AIF1L, RHOG, FRY, CIMAP1A, PMPCB, GCG, MIR574, TSC22D4, SNX22,
FOXP4, CHMP2A, ZNF639, ZC3H4, CERT1, UNG, SLC7A1, TP53I11, DHX37, LTBP4, RBFA, ZFTRAF1, NUDCD2, PIMREG, GALNT1, GPR153, NUP88, SYNJ1, PEX11G, MIR23A, RFXANK, GPR12, MIR92B, THAP2, GP1BB,
KIF5B, TMEM44, ETV1, DTL, SNX33, C5orf47, IFT38, HS3ST3B1, BAG1, NFATC1, ERP29, PARP3, NMNAT1, CARNMT1, GPR37, BHLHE40, SSR4, SLA2, SMIM20, LTC4S, LRRFIP2, ITGB3, CCNB1, PHF21B, CARD9,
NRON, POLM, RPL18A, PRMT9, PLK3, ATXN2L, CR2, PHC2, CARM1, PTPRA, HMGA1, RNPS1, TAF10, AURKAIP1, ZBED6, LHFPL6, RPS6KA1, DDX55, MAP2K3, ATP6V0A1, PPIF, CALB1, CDC34, RAB12, GLE1,
ETV5, MYC, RNF6, UQCRB, FAM217B, ADGRF3, PEX2, MPP7, HHEX, AKAP19, FHL3, AOX1, FUZ, PHF1, CHD9, SLC6A6, CFAP77, KYNU, AKT2, UBE2D2, NMNAT3, EEIG2, NPBWR1, GEMIN7, GDF2,
NAPA, BMS1, PPM1F, EXOSC4, LEPROTL1, EPB41L2, KYAT1, KIRREL2, MESP1, CBFA2T3, CAPZB, SMYD3, URAD, MAN1A1, TGIF2, ICOSLG, NOL7, KLHL26, PEAK1, MCRIP2, EDARADD, REX1BD, BRCA1, HNRNPH1, UBE2L3,
IRF9, TCTN1, MYLK4, PLK4, NADK, DPY19L4, PLPP3, SGPL1, KCNIP2, DHX57, WNT7A, CCDC88C, RNF115, TRAPPC6B, DOCK3, ZC3H11A, BAG5, SARNP, ITIH1, SNORD12, GTPBP4, NOL10, PANK1, DHRS2, NIBAN1,
DVL1, PTN, RAD51D, RPAP3, STAU1, OR6B3, NKAIN1, RPS2, MYOM3, CHIT1, ATP8B1, PCDHGB7, LRRC73, CTC1, TEX19, TMUB2, GAB3, MAPK7, WNT1, MALT1, YIPF1, TSHR, PCDHB9, DERL3, TTC5,
DUSP8, TBCB, RPS14, SELENOS, C6orf118, STRA13, CHD7, TDRD12, TMEM151B, TRIM23, DYNC2I2, STXBP3, FABP12, FABP5, VGF, TRAF4, LTB, CIMAP1D, RMC1, SH2D4B, MTSS1, RPL7A, FAM174A, NKG7, SQSTM1,
SEC11C, HNRNPH2, TCHP, DPH7, NCOA7, PEX5, KBTBD13, BORCS5, BDNF, SH3RF3, ZNF592, TPM1, IZUMO1R, PRXL2C, RCHY1, TMEM82, OSBP, HSDL2, CPNE2, KAT2B, KANSL2, FKBP5, EMC3, SNORD104, TMCO4,
SNRNP25, TENT4A, DEFB128, CFAP20, SEPHS2, ITPR1, N4BP2, COLEC11, PTP4A2, TAF15, KCNT1, BPTF, NR1H5P, TSLIG3A, MAP4K5, DNLZ, EMILIN2, LAMA3, ARL10, AVL9, C1orf52, TSTD3P, ZC3H10, ABCB8, FSCN1,
HARBI1, MRM1, GEMIN4, C1QC, MAN2A1, PLIN5, TUBG1, ZNF426, AUP1, NPDC1, ANTXR1, MMS19, SNX11, CNBD2, CHAMP1, ICOS, AXIN1, TEKT2, DCP1A, LONRF1, PNPLA3, PER2, RCAN2, WFIKKN1, OCIAD2,
PPP1CC, MCM8, TIMM10, PPM1M, MEGF8, PPA1, PIP5KL1, CHRNA9, HLA-A, PPP1R36, GATAD2A, HTR1A, CORO1C, RPS6KC1, MIR26B, ZNF740, CABCOCO1, UBTD2, H1-10, IL2RB, RAB3GAP2, COPZ2, H1-9P, HSPBAP1, PRPF8,
PDLIM2, KCNH4, ASB3, GPR156, ADI1, MREG, CCL17, ARMCX6, VPREB1, SCAND1, PLXDC1, IL6, YBEY, PRSS57, NPR2, TUBA1A, CTCFL, PCDHA4, ARID1B, OSBPL7, TSC22D3, HACL2, KANSL1L, ADCY4, TMEM216,
SIAH3, BOD1L1, VSNL1, WNT10B, XXYLT1, KHDC4, TPRG1L, TGFBR3, SLC30A6, ZC2HC1C, ATCAY, BATF, GPX8, MYOZ1, NDUFAB1, CLEC2D, PIK3R6, MTMR1, KCNH3, MLXIP, GPR183, SLC35A2, RYBP, KCNIP1, CNPPD1,
CCT7, TSFM, MX1, DRG2, BCAS2, SESN3, CAPN1, TRIL, VEGFA, MTDH, VSIR, SIRT7, CYP26A1, PIGZ, ITPRID2, DIDO1, RPL26, RCOR3, FBXL14, MAD2L1, ST6GAL1, TSLIG3B, CXXC5, IKBKG, PLEKHA3,
USH1G, OAS1, KCNJ11, LZIC, LRRC32, DNAAF9, CLEC4D, ACCS, ZBTB48, RXFP3, KRABD3, CCBE1, SMARCD1, ABI2, EZR, VGLL4, RMND5B, BRCA2, RANBP2, SLFN12, ABHD11, ZSWIM5, NHLRC2, UGDH, RAP1B,
PXK, EBF4, COPS2, FZD4, BTG2, SDAD1, JUND, GRIN2C, VBP1, FGD3, AGO2, CREBBP, ABTB1, ABCA1, CDKN1B, NFE2L2, CTSH, KRT39, RNF11, PIH1D1, GLRA2, KCTD11, HCST, NCF1, SYN3,
MAMDC2, GPBAR1, SYNGR2, SLC29A3, AAMP, UROS, DPYSL3, MRPL58, PHF21A, AIFM3, KCNJ2, ABAT, IDH3G, HES2, PPP1CB, FMC1, RAD9B, DUSP10, SNHG12, RBM28, EPB41L4A, PYCR1, GAD1, PRKCE, SH3PXD2A,
ANKLE2, ABRAXAS2, CDK17, DDX39B, GPRC5B, SCAI, SKINT1L, UBE2L6, SERPINE2, ELAC1, SOCS5, USF2, NPY1R, PDHB, PRPSAP1, ZBTB39, NCAPH2, LMO1, LSMEM1, CRIPTO, JSRP1, POP5, DMXL2, HEATR9, ELF2,
CAB39L, QTGAL, PTPN6, TMEM109, CABP1, CREBZF, DPP9, ZNF106, RAN, PPME1, PLA2G15, SYNGR4, FGF18, LLGL1, UBE2B, CNMD, PCCB, RAB6B, BHLHE23, CDK5RAP3, CENPN, BTBD18, ADORA2A, C3, EFNB2,
DCAF17, CYP2U1, ATXN1L, FAM151B, SAV1, ATXN7, GDF11, METAP1D, LRR1, RMDN3, CILK1, PAFAH2, SNX17, RAB5B, AANAT, PLOD1, EIF4G1, TIMCC, ATXN7L3, SOCS2, NGDN, CD47, BLOC1S4, NNT, TRMT10A,
CPZ, HGFAC, GCN1, GNS, ANP32B, HOXB6, SPATA20, PHETA1, ACAP2, PCDHB4, RNASEH2B, PAIP2, PGM2L1, OR7G1, CCNK, PLSCR5, PAFAH1B3, UBTD1, SNHG8, TENT5B, NT5C1A, TGFB3, SCARNA8, MUC1, SLC24A4,
MRPL9, GPR39, FAM32A, GGT7, PTPN7, TTC9B, MAP3K14, PSMD2, RRP9, TMEM204, SLBP, ITGB6, KCND3, SLC5A5, RND3, SLC29A2, TPRKB, TUBB, RPL37, PPM1B, CLK3, RPRD2, PFKFB1, HECTD1, PTPRF,
PCDHGB6, DESI1, STK32B, TLR2, ALDH1L1, RHOU, MRFAP1, SPATA1, MRPL50, STK26, CHD1L, RPS7, PEX10, KLHDC9, ALOX12P2, PLCL1, ITGA7, SELENOV, GPR142, SPIN1, PCDHA7, SMTN, SCARB1, LYSMD2, XYLB,
CITED1, ATF1, TMEM221, TMEM50B, TRAPPC12, FCHSD2, CBX1, ACAA2, PCDHGB5, IL22RA2, ORC6, SLC7A14, WSB2, IBTK, GOLGA7, PLEKHB1, EXOSC8, TOR1AIP2, FES, NFRKB, FMO4, RPL3L, SLC75A1, MT3, ATXN3,
ERLEC1, SNORA17A, CGRRF1, NBEAL2, AGFG1, PGAM5, OGFR, ANK3, ERMP1, GPR3, CCDC97, PIAS1, TIFA, MYO1A, ALG13, USP47, ITPKB, TRPM7, MTHFD1L, CCDC124, CASD1, KERA, DENND2B, RDH14, CPQ,
PTPN20, TMEM151A, LPAR6, RPL5, RAB3IP, PCGF2, IQCC, STXBP4, SLC44A3, NUP188, TMEM126A, CIDEC, UPK1A, TRPC4AP, TMEM255A, INSIG2, SNX32, DUSP12, TRIM5, MDGA1, GALT, PALS2, UBE2E3, PLPP6, SEMA5B,
SPG7, NAA15, PRPF40B, PRSS42P, RPE, TRA2B, ZBTB22, CDKL3, ZNF397, SNRPB, RPH3A, ECD, ZNF563, WDR18, CNTFR, DBT, TOP1MT, DPYSL2, RPL38, POU4F1, MTFMT, ARHGDIB, ZSWIM1, MINPP1, MYCBPAP,
PCDHB11, RFLNA, MGST3, ATXN1, MMP19, MAT2A, MARF1, PIM1, ATRIP, TXNDC16, SLC23A1, ASL, VPS37D, NPR3, KCNMB4, CENATAC, BHLHE41, PLCH2, FARP1, NUDT9, LRP8, FBXO17, EPHB6, RGS1, PKDCC,
KLHDC3, TTC39C, TEKT4, SWAP70, SLC25A15, PPP1CA, PPP3CA, ATL2, MIR130A, OTUD6B, CD79B, SCP2, ORAI1, TPD52L3, SPZ1, SLC25A33, PACS2, DLL4, DHRS13, FBXO9, NME6, TM6SF1, TSLIG3C, ZNF605, SGSM2,
GJC2, G6PD, DACT3, ERAP1, UHRF1, ZYX, SLC11A2, NAT10, TCEA1, GBP6, ZFP37, RFC3, RPL11, DUSP28, EAPP, TM2D2, FUT8, UNC5B, ITPA, ICAM4, DENND5B, SIX1, IFNB1, AOC2, ACVR2A,
PCNT, HYI, CNNM4, DNMBP, CASTOR1, MIDN, CEP164, TMEM33, CROCC, PCDHA2, METTL5, APP, ATP7A, FLVCR1, LY6G5C, CCL22, PSKH1, PCNX2, PLEKHH2, CSF3, PIDD1, LY6G6E, PKLR, H2AC21, SCARF2,
PSMD3, MRPS35, CHCHD10, BTBD17, CCDC172, DHX29, HNRNPDL, DNMT3A, ADCK5, PDZD9, CIAO3, FNTA, STK40, PRMT6, HIPK3, HLA-DQA1, AQR, RBP3, TMEM143, FHAD1, TMOD2, TOPORS, SKA3, RBM22, GRIN2A,
NDUFB10, PTS, DGAT1, TBC1D10B, LYL1, RNF126, ACLY, TAT, COASY, EYA1, LAS1L, GLO1, SLC35D2, COPG1, ACP3, MRPL34, DAND5, CERS3, CXCR1, C16orf90, CAMK1D, FBP2, ARHGAP21, TCF3, SNRPD1,
SBK2, SSBP3, SIGMAR1, PRCP, GTPBP6, RSRC2, MED22, PKNOX2, ANO10, PAFAH1B1, SNORA16A, JTB, ZCCHC9, APOBEC2, DISP3, ABTB2, SPMIP9, ZNF420, FCHO2, CLIP3, TUBA3E, ZFYVE27, CPT1A, TPMT, PPOX,
EXOC8, CCSAP, TCP11, H2BC14, LGALS3BP, SMAD6, NCOA1, NKRF, FAM120A, WDR35, STAM, SIDT1, C19orf12, H2AC13, CTXN1, RSPH6A, ADAP1, SCNN1A, PDE12, HPN, RCOR1, GBP2, SYTL1, CHD4, ATOX1,
B3GNT1, LIMS2, MEF2D, SYNJ2, CNNM2, HELZ, DDR1, KIAA0513, SRGAP2, PSAT1, GRAMD1B, RPL18, MRPL18, SNX9, SNX24, RPL32, GPRASP2, PSMD11, TIAL1, POU2F1, TMEM141, NSMCE3, SLC22A23, C4orf46, DDX11,
KAT5, PLBD2, ARVCF, DEDD2, PARP16, SNX21, IGSF9, COPG2, NUDT21, PRSS23, DEFB119, ANKRD12, AMFR, UBE2C, ICE2, SHB, BMPR2, SKI, SLCO5A1, BUD31, CABIN1, CAND2, POC5, IFT122, GYG1,
LOC102723545, SZRD1, PPFIA4, XKR8, PSMD6, PHF12, PRMT3, RPAIN, SNX16, SAAL1, SPATS2L, TRIM65, MITD1, TLCD5, CDPF1, COL9A2, SEPTIN11, OR6S1, TTC14, ZBTB17, DRC10, AMZ2, SPATA3, GNG10, GCH1,
CNKSR1, BBS2, FBXL15, DDB1, ACTL9, CTSA, SFXN2, TMEM256, SPRYD4, BTF3, ANKLE1, DCLK2, STPG4, CREB3L1, ZMYND15, ABHD14B, LARS2, RCBTB1, AJUBA, NCK2, UBE2Q1, LIN54, PHLPP1, FYTTD1, FAM114A1,
LACC1, WDR37, TBC1D12, PSMC3, ADPGK, ADAMTS15, PLPP5, CD53, DNAH9, IFFO1, VPS26A, FBXW7, CSHL1, CLK4, HTT, C1QTNF9, COL5A1, PYCARD, PTPN11, MAD1L1, NOP10, KDM6B, POU2F3, RHOF, GDF5,
ACSS2, ATP2C2, GPR37L1, EML2, TTLL2, MCOLN2, STAT3, FADD, FAAP24, ACOT11, PPIL4, ANKRD50, SPOUT1, ARK2N, PAXX, ATP6V0E1, ALG2, CCDC142, FAF1, DUSP6, SNORD35A, ST6GALNAC5, FAAP100, SRP9, CHRM5,
TMEM64, VPS35L, SEPTIN2, FANCE, CMTM6, DNAJB6, AP5B1, CLCN2, NOL8, PNKD, LACTB2, CRK, IL3RA, OLFM2, ABCB4, SETX, CCL3, SPINT2, FAM107A, PLA2G4E, RNFT1, LXN, ATP1A1, RNF214, TRAPPC13,
CDK16, CUTC, TMC8, GIMAP4, PRLHR, RBAK, MIGA2, RASAL2, CPLX2, CNIH4, CDKL4, WWP2, FRAS1, MTHFS, DIP2A, ANXA6, STAT1, ZSWIM4, CDC50CP, EPAS1, SLC35B2, TAPBP, GIPR, MYO10, TRAF1,
ZNF169, USP43, SHKBP1, CAMK2D, PCED1A, GALK2, FMNL1, ADAM2, LRRC49, KRT12, DUSP3, DYNLL2, NOXO1, STX3, NAE1, UBE2O, RRAGA, RNU11, CRYBA2, KLF16, E4F1, RPL41, ESR2, TTI2, TDP1,
SH3BP1, PIP5K1A, SEC61A2, APBA1, DUSP13B, PRSS38, NEUROG3, POMGNT1, SEC14L5, KLC4, HLX, ART1, NOP56, EFR3B, PTPRN2, STX16, OR10K2, S100A16, VAMP8, INPP5K, TAMM41, SLC9A4, MEAF6, INSYN2B, MYO3B,
PHLDB2, ABHD6, SERPINB6, FOXN2, IGSF21, OSCAR, APEH, SLC19A1, NME1, TREX1, OR2C1, PFKP, FAM133B, PURB, KCNRG, SNAPC2, EMC8, JADE2, SLC26A6, BAG2, PRR14, ALOX15B, CRYZL1, INF2, SHC4,
DDX51, MMRN2, FLVCR2, PIGP, ST3GAL4, PAIP1, STIM2, KATNBL1, KLF11, SMPDL3B, FDXR, PTGFR, NDUFB9, STX11, F8A1, CDKL2, NPPC, IL6R, RALGPS2, UBL3, KLHL24, LIG4, AKR1E2, STRA8, PPP2R2D,
DCAF6, KXD1, CST6, MIB1, SLC25A34, RSBN1, SPAG6, CPNE3, SAMD4B, ITGA6, AZI2, CMC1, RINL, PUF60, S1PR1, HARS1, DENND4A, DNM1, ATIC, TMEM268, GAA, C1orf50, RPA2, MPHOSPH6, ATG16L1,
PAQR8, TRAM1, MYL12B, SLC5A8, IFIT1, SEC14L4, RAB10, HDGFL2, ZNF319, PIGV, TSEN54, OR2AG1, SMPD2, SLC2A3, GSTM2, C2CD4D, ANKRD37, TRPM5, EBI3, GCC1, MAPK1IP1L, N4BP2L2, MPC1, HS6ST1, R3HCC1,
PDZD7, VARS1, RNF152, FAM89A, MTMR10, ADISSP, SMCHD1, SLC7A7, METTL27, CUTA, SOCS4, HRK, PACSIN1, NXPH3, MAP3K8, LAMA5, SLC5A6, TNRC6C, CDK5RAP1, EMC9, NRGN, TFAM, HLA-DQB1, TRPV2, DENND11,
DNAJC14, TOR1B, TMEM62, PLXNA1, MYO1C, ARRB1, MORF4L2, FAM3C, TMC5, CAPZA1, IFNL2, MAN2C1, RSU1, PYROXD1, MICOS13, DLK2, MTF1, UTP6, SLC9A5, UBXN11, COX14, FAIM2, TOX3, INPP5E, PCDHB14,
CYB561D1, MYO1E, UBE3D, CNOT10, POFUT1, DRC3, ECSIT, RCAN1, KLHL22, EIF4A2, MIR18A, BAZ1A, UQCRQ, CWF19L2, ATP6V1A, SYNE3, DIP2B, SULT2B1, SYVN1, TAGLN, FAN1, SPRED2, MRPL30, TRIM67, DENR

Set: CTCF_CH12.LX_mm9_4
